# positive regulation of JUN kinase activity (GO:0043507)

Organism: Homo sapiens
Source: miEAA, GO Annotations mature

microRNAs (1):
hsa-miR-92a-3p
